GO term: HslUV protease complex
Species: Escherichia coli K-12
Database: Gene Ontology annotations
Description: A protein complex that possesses ATP-dependent protease activity; consists of an ATPase large subunit with homology to other ClpX family ATPases and a peptidase small subunit related to the proteasomal beta-subunits of eukaryotes. In the E. coli complex, a double ring-shaped homohexamer of HslV is capped on each side by a ring-shaped HslU homohexamer.
Identifier: GO:0009376
Synonyms: ClpYQ protease complex
Parent terms: is a cytosolic proteasome complex
Aspect: cellular component
Evidence codes: IBA biological aspect of ancestor; IDA direct assay; IEA electronic annotation; IMP mutant phenotype; IPI physical interaction

Genes annotated directly (5):
- clpP (ATP-dependent Clp protease proteolytic subunit): part of, IDA PMID:14536075
- clpX (ATP-dependent Clp protease ATP-binding subunit ClpX): part of, IDA PMID:14536075; IBA
- hslU (ATPase component of the HslVU protease): part of, IDA PMID:10693812; IPI PMID:11114186; IDA PMID:8650174; IDA PMID:8662828; 2 more
- hslV (peptidase component of the HslVU protease): part of, IDA PMID:10693812; IPI PMID:11114186; IDA PMID:8650174; IDA PMID:8662828; 1 more
- sspB (ClpXP protease specificity-enhancing factor): part of, IMP PMID:14536075
